Gene set: GOBP_NEGATIVE_REGULATION_OF_AXON_EXTENSION
Species: Homo sapiens
Database: MSigDB 2026.2.Hs, GO biological process
Description: negative regulation of axon extension
Exact source: GO:0030517

Members (18):
- ARHGAP4 (Rho GTPase activating protein 4)
- CDH1 (cadherin 1)
- CDKL3 (cyclin dependent kinase like 3)
- DIP2B (DIP2 acetate--CoA ligase B (putative))
- KIAA0319 (KIAA0319)
- MAG (myelin associated glycoprotein)
- MAP2 (microtubule associated protein 2)
- MT3 (metallothionein 3)
- PTPRS (protein tyrosine phosphatase receptor type S)
- RNF6 (ring finger protein 6)
- RTN4 (reticulon 4)
- RTN4R (reticulon 4 receptor)
- SEMA3G (semaphorin 3G)
- SEMA5A (semaphorin 5A)
- SEMA6C (semaphorin 6C)
- SEMA6D (semaphorin 6D)
- SLIT1 (slit guidance ligand 1)
- TRIM46 (tripartite motif containing 46)
